# nuclear RNA surveillance

Organism: Xenopus tropicalis
Source: Gene Ontology annotations
Aspect: biological process
Evidence codes: IEA electronic annotation; ISS sequence or structural similarity

A process that identifies and degrades defective or aberrant RNAs within the nucleus.

Genes annotated directly (1):
- wdr82 (WD repeat domain 82): acts upstream of or within, ISS; IEA

Further genes annotated to more specific terms (17):
- ints9 (integrator complex subunit 9)
- exosc3 (exosome component 3)
- ints6l (integrator complex subunit 6 like)
- exosc9 (exosome component 9)
- exosc5 (exosome component 5)
- ints14 (integrator complex subunit 14)
- ints6 (integrator complex subunit 6)
- exosc6 (exosome component 6)
- exosc10 (exosome component 10)
- exosc4 (exosome component 4)
- zcchc7 (zinc finger, CCHC domain containing 7)
- dis3 (DIS3 homolog, exosome endoribonuclease and 3'-5' exoribonuclease)
- ints13 (integrator complex subunit 13)
- exosc2 (exosome component 2)
- exosc8 (exosome component 8)
- ints12 (integrator complex subunit 12)
- exosc7 (exosome component 7)

Identifier: GO:0071027
Synonyms: nuclear aberrant RNA catabolic process; nuclear RNA quality control
Parent terms: is a RNA surveillance
Child terms with annotated genes: nuclear mRNA surveillance (8); nuclear polyadenylation-dependent rRNA catabolic process (7); nuclear polyadenylation-dependent snoRNA catabolic process (2); nuclear polyadenylation-dependent snRNA catabolic process (2); TRAMP-dependent tRNA surveillance pathway (7); nuclear polyadenylation-dependent CUT catabolic process (2); antisense RNA transcript catabolic process (1); RNA polymerase II transcription initiation surveillance (6)
